Organism: Homo sapiens
Source: Enrichr library Jensen DISEASES
Set type: genes associated with a disease
Resource: http://diseases.jensenlab.org/

Genes (11):
- MARCKSL1 (MARCKS like 1)
- SPMIP8 (sperm microtubule inner protein 8)
- MNX1 (motor neuron and pancreas homeobox 1)
- MEOX2 (mesenchyme homeobox 2)
- FUZ (fuzzy planar cell polarity protein)
- ZC3H6 (zinc finger CCCH-type containing 6)
- CPLX3 (complexin 3)
- RPL34 (ribosomal protein L34)
- RIBC2 (RIB43A domain with coiled-coils 2)
- SIX3 (SIX homeobox 3)
- MAB21L1 (mab-21 like 1)

Set: Myelomeningocele
